path curvature increased
Caenorhabditis elegans, WormBase phenotype annotations

Animals exhibit increases in the extent to which the overall path of movement is curved, producing tighter and more frequent curves compared to control animals.

Identifier: WBPhenotype:0002336
Parent terms: is a path curvature variant

Genes whose perturbation gives this phenotype (100):
- egl-28: (allele) WBPaper00043908
- cat-4 (GTP cyclohydrolase 1): (allele) WBPaper00043908
- egl-18 (Putative transcription factor egl-18): (allele) WBPaper00043908
- egl-7: (allele) WBPaper00043908
- jnk-1 (Stress-activated protein kinase jnk-1): (allele) WBPaper00043908
- sma-3 (Dwarfin sma-3): (allele) WBPaper00043908
- unc-30 (Homeobox domain-containing protein;Homeobox protein unc-30): (allele) WBPaper00043908
- egl-20 (Protein Wnt): (allele) WBPaper00043908
- unc-77 (Sodium leak channel NALCN): (allele) WBPaper00043908
- nca-2 (Ion transport domain-containing protein): (allele) WBPaper00043908
- unc-3 (Transcription factor unc-3): (allele) WBPaper00043908
- C38D9.2 (RING-type domain-containing protein): (allele) WBPaper00043908
- egl-15 (Myoblast growth factor receptor egl-15;receptor protein-tyrosine kinase): (allele) WBPaper00043908
- C25D7.19: (allele) WBPaper00043908
- 21ur-5158 (ncRNA): (allele) WBPaper00043908
- unc-2 (Voltage-dependent calcium channel type A subunit alpha-1): (allele) WBPaper00043908
- 21ur-4646 (ncRNA): (allele) WBPaper00043908
- unc-69 (Short coiled-coil protein;Short coiled-coil protein homolog): (allele) WBPaper00043908
- egl-24: (allele) WBPaper00043908
- acd-5 (DEgenerin Like): (allele) WBPaper00043908
- unc-80 (Protein unc-80): (allele) WBPaper00043908
- sem-4 (Spalt-like protein sem-4): (allele) WBPaper00043908
- unc-76 (MitMem_reg domain-containing protein;UNC-76): (allele) WBPaper00043908
- unc-63 (Acetylcholine receptor subunit alpha-type unc-63): (allele) WBPaper00043908
- unc-89 (Muscle M-line assembly protein unc-89): (allele) WBPaper00043908
- npr-12 (G-protein coupled receptors family 1 profile domain-containing protein): (allele) WBPaper00043908
- unc-18 (Acetylcholine regulator unc-18): (allele) WBPaper00043908
- npr-10 (G-protein coupled receptors family 1 profile domain-containing protein): (allele) WBPaper00043908
- unc-116 (Kinesin heavy chain): (allele) WBPaper00043908
- F54E4.4 (ShKT domain-containing protein): (allele) WBPaper00043908
- unc-40 (Netrin receptor unc-40): (allele) WBPaper00043908
- acc-4 (Acetylcholine-gated ion channel acc-4;Ligand-Gated ion Channel): (allele) WBPaper00043908
- ins-28 (INSulin related): (allele) WBPaper00043908
- asic-1 (Degenerin-like protein asic-1): (allele) WBPaper00043908
- ins-27 (INSulin related): (allele) WBPaper00043908
- egl-27 (Egg-laying defective protein 27;GATA-type domain-containing protein): (allele) WBPaper00043908
- dpy-20 (Protein dumpy-20): (allele) WBPaper00043908
- 21ur-14100 (ncRNA): (allele) WBPaper00043908
- unc-4 (Homeobox protein unc-4): (allele) WBPaper00043908
- unc-44 (AO66 ankyrin;Ankyrin-2;Trans-sialidase;UNC-44;ZU5 domain-containing protein): (allele) WBPaper00043908
- unc-60 (Actin-depolymerizing factor 2): (allele) WBPaper00043908
- npr-20 (Thyrotropin-releasing hormone receptor): (allele) WBPaper00043908
- vab-7 (Homeobox protein vab-7): (allele) WBPaper00043908
- dop-4 (Dopamine receptor 4): (allele) WBPaper00043908
- T14B1.1 (DUF4116 domain-containing protein): (allele) WBPaper00043908
- lev-1 (Acetylcholine receptor subunit beta-type lev-1): (allele) WBPaper00043908
- unc-101 (AP-1 complex subunit mu-1-I;MHD domain-containing protein): (allele) WBPaper00043908
- unc-122 (Olfactomedin-like domain-containing protein): (allele) WBPaper00043908
- rab-3 (Ras-related protein Rab-3): (allele) WBPaper00043908
- egg-5 (Inactive protein-tyrosine phosphatase egg-5): (allele) WBPaper00043908
- unc-34 (VASP tetramerization domain-containing protein;VASP_tetra domain-containing protein;WH1 domain-containing protein): (allele) WBPaper00043908
- ins-25 (INSulin related): (allele) WBPaper00043908
- F55A8.7: (allele) WBPaper00043908
- 21ur-7268 (ncRNA): (allele) WBPaper00043908
- egl-11: (allele) WBPaper00043908
- mec-10 (Degenerin mec-10): (allele) WBPaper00043908
- gly-2 (Alpha-1,6-mannosylglycoprotein 6-beta-N-acetylglucosaminyltransferase): (allele) WBPaper00043908
- unc-98 (Zinc finger protein unc-98): (allele) WBPaper00043908
- unc-68 (Ryanodine receptor): (allele) WBPaper00043908
- egl-17 (uncharacterized protein): (allele) WBPaper00043908
- flr-1 (amiloride-sensitive sodium channel family protein): (allele) WBPaper00043908
- unc-8 (Degenerin unc-8): (allele) WBPaper00043908
- egl-5 (Homeobox protein egl-5): (allele) WBPaper00043908
- egl-14: (allele) WBPaper00043908
- ins-4 (putative insulin-like peptide beta-type 1): (allele) WBPaper00043908
- 21ur-4260 (ncRNA): (allele) WBPaper00043908
- acr-14 (AcetylCholine Receptor): (allele) WBPaper00043908
- ins-18 (INSulin related): (allele) WBPaper00043908
- tyra-2 (Tyramine receptor tyra-2): (allele) WBPaper00043908
- unc-115 (Actin-binding lim zn-finger protein limatin involved in axon guidance): (allele) WBPaper00043908
- unc-55 (Nuclear hormone receptor unc-55): (allele) WBPaper00043908
- F53F10.9: (allele) WBPaper00043908
- unc-14 (RUN domain-containing protein): (allele) WBPaper00043908
- trpa-2 (Ion_trans domain-containing protein): (allele) WBPaper00043908
- egl-6 (G-protein coupled receptors family 1 profile domain-containing protein): (allele) WBPaper00043908
- unc-31 (Calcium-dependent secretion activator): (allele) WBPaper00043908
- npr-9 (Galanin-like G-protein coupled receptor npr-9): (allele) WBPaper00043908
- C01G10.20: (allele) WBPaper00043908
- nlp-1 (Neuropeptide-like protein 1): (allele) WBPaper00043908
- hcf-1 (Host cell factor homolog hcf-1): (allele) WBPaper00043908
- snf-5 (Sodium-dependent transporter snf-5): (allele) WBPaper00043908
- unc-38 (Acetylcholine receptor subunit alpha-type unc-38): (allele) WBPaper00043908
- 21ur-8078 (ncRNA): (allele) WBPaper00043908
- unc-104 (Kinesin-like protein unc-104): (allele) WBPaper00043908
- unc-75 (RRM domain-containing protein): (allele) WBPaper00043908
- egl-50: (allele) WBPaper00043908
- srp-8 (Serpin domain-containing protein): (allele) WBPaper00043908
- egl-49: (allele) WBPaper00043908
- unc-108 (Ras-related protein Rab-2): (allele) WBPaper00043908
- egl-31: (allele) WBPaper00043908
- unc-42 (Homeobox protein unc-42): (allele) WBPaper00043908
- egl-10 (Regulator of G-protein signaling egl-10): (allele) WBPaper00043908
- nlp-3 (Neuropeptide-Like Protein): (allele) WBPaper00043908
- unc-37 (Transcription factor unc-37): (allele) WBPaper00043908
- egl-19 (Voltage-dependent L-type calcium channel subunit alpha): (allele) WBPaper00043908
- unc-16 (JNK-interacting protein): (allele) WBPaper00043908
- sma-2 (Dwarfin sma-2;MH2 domain-containing protein): (allele) WBPaper00043908
- 21ur-2262 (ncRNA): (allele) WBPaper00043908
- unc-1 (Band 7 domain-containing protein;Protein unc-1): (allele) WBPaper00043908
- unc-79 (Uncoordinated protein 79): (allele) WBPaper00043908
